GO term: medial cortex septin ring
Species: Candidozyma auris
Database: Gene Ontology annotations
Description: A ring-shaped structure that forms at the medial cortex of a symmetrically dividing cell at the onset of cytokinesis; composed of members of the conserved family of filament forming proteins called septins as well as septin-associated proteins.
Identifier: GO:0036391
Parent terms: is a septin ring; is a cleavage apparatus septin structure; part of medial cortex
Aspect: cellular component
Evidence codes: IEA electronic annotation

Genes annotated directly: located in, IEA (5):
- B9J08_000945
- CDC10 (septin CDC10)
- B9J08_001463
- B9J08_003359
- B9J08_002323
